Organism: Homo sapiens
Source: Harmonizome dataset WikiPathways Pathways 2014
Set type: pathway

Genes (47):
CREM, CTH, DIO1, DIO2, DIO3, EEFSEC, FABP1, FOS, GPX1, GPX2, GPX3, GPX4, GPX6, JUN, MSRB1, NFE2L2, NFKB1, POU2F1, PSTK, RELA, RPL30, SARS1, SARS2, SCLY, SECISBP2,
SELENBP1, SELENOF, SELENOH, SELENOI, SELENOK, SELENOM, SELENON, SELENOO, SELENOP, SELENOS, SELENOT, SELENOV, SELENOW, SEPHS1, SEPHS2, SEPSECS, SP1, SP3, TRNAU1AP, TXNRD1, TXNRD2, TXNRD3

Set: Selenium Metabolism and Selenoproteins(Homo sapiens)
Link: http://www.wikipathways.org/instance/WP28_r71888
